Organism: Homo sapiens
Source: Harmonizome dataset TISSUES Text-mining Tissue Protein Expression Evidence Scores
Set type: tissue
Association: protein-tissue associations from automated text-mining of biomedical literature
Measurement: association by text-mining

Genes (101):
- CMA1 (chymase 1)
- TAC1 (tachykinin precursor 1)
- CTRL (chymotrypsin like)
- SYT3 (synaptotagmin 3)
- CPA3 (carboxypeptidase A3)
- KITLG (KIT ligand)
- IL3 (interleukin 3)
- KLRG1 (killer cell lectin like receptor G1)
- SYT2 (synaptotagmin 2)
- CD79A (CD79a molecule)
- NPS (neuropeptide S)
- FFAR2 (free fatty acid receptor 2)
- MPO (myeloperoxidase)
- TPSAB1 (tryptase alpha/beta 1)
- IL4 (interleukin 4)
- CTSG (cathepsin G)
- ALYREF (Aly/REF export factor)
- EPGN (epithelial mitogen)
- SPRR2A (small proline rich protein 2A)
- LILRA2 (leukocyte immunoglobulin like receptor A2)
- IL9 (interleukin 9)
- SEMA4B (semaphorin 4B)
- MRGPRD (MAS related GPR family member D)
- CCL1 (C-C motif chemokine ligand 1)
- PNMA2 (PNMA family member 2)
- TACR1 (tachykinin receptor 1)
- NME3 (NME/NM23 nucleoside diphosphate kinase 3)
- NME4 (NME/NM23 nucleoside diphosphate kinase 4)
- HTR3B (5-hydroxytryptamine receptor 3B)
- ALB (albumin)
- SRGN (serglycin)
- SST (somatostatin)
- NOL3 (nucleolar protein 3)
- ITGA7 (integrin subunit alpha 7)
- CD4 (CD4 molecule)
- CLEC11A (C-type lectin domain containing 11A)
- CRH (corticotropin releasing hormone)
- RNASE2 (ribonuclease A family member 2)
- ABCE1 (ATP binding cassette subfamily E member 1)
- OCLN (occludin)
- PTAFR (platelet activating factor receptor)
- GAST (gastrin)
- LTC4S (leukotriene C4 synthase)
- NELFCD (negative elongation factor complex member C/D)
- NSF (N-ethylmaleimide sensitive factor, vesicle fusing ATPase)
- STAT4 (signal transducer and activator of transcription 4)
- STAT6 (signal transducer and activator of transcription 6)
- RNASE3 (ribonuclease A family member 3)
- NGF (nerve growth factor)
- CALCA (calcitonin related polypeptide alpha)
- TGFB1 (transforming growth factor beta 1)
- ATP2A3 (ATPase sarcoplasmic/endoplasmic reticulum Ca2+ transporting 3)
- HDC (histidine decarboxylase)
- PTGS1 (prostaglandin-endoperoxide synthase 1)
- AGR2 (anterior gradient 2, protein disulphide isomerase family member)
- NME2 (NME/NM23 nucleoside diphosphate kinase 2)
- TRPM3 (transient receptor potential cation channel subfamily M member 3)
- IL11 (interleukin 11)
- MITF (melanocyte inducing transcription factor)
- PNOC (prepronociceptin)
- F2RL1 (F2R like trypsin receptor 1)
- RETNLB (resistin like beta)
- ITGAE (integrin subunit alpha E)
- ST3GAL4 (ST3 beta-galactoside alpha-2,3-sialyltransferase 4)
- SLC35B2 (solute carrier family 35 member B2)
- NME1 (NME/NM23 nucleoside diphosphate kinase 1)
- ADORA3 (adenosine A3 receptor)
- PLCG1 (phospholipase C gamma 1)
- STX4 (syntaxin 4)
- CHRNA4 (cholinergic receptor nicotinic alpha 4 subunit)
- SSTR4 (somatostatin receptor 4)
- MUC3A (mucin 3A, cell surface associated)
- SSTR3 (somatostatin receptor 3)
- LGALS3BP (galectin 3 binding protein)
- S1PR2 (sphingosine-1-phosphate receptor 2)
- CSF2 (colony stimulating factor 2)
- CRHR1 (corticotropin releasing hormone receptor 1)
- CR2 (complement C3d receptor 2)
- IL4R (interleukin 4 receptor)
- LTF (lactotransferrin)
- ATP2A1 (ATPase sarcoplasmic/endoplasmic reticulum Ca2+ transporting 1)
- CCR8 (C-C motif chemokine receptor 8)
- TPH1 (tryptophan hydroxylase 1)
- FEN1 (flap structure-specific endonuclease 1)
- HTR3A (5-hydroxytryptamine receptor 3A)
- PTGDS (prostaglandin D2 synthase)
- KNG1 (kininogen 1)
- HTRA1 (HtrA serine peptidase 1)
- IDUA (alpha-L-iduronidase)
- AFF2 (ALF transcription elongation factor 2)
- GLS (glutaminase)
- SYT1 (synaptotagmin 1)
- SERPINA5 (serpin family A member 5)
- TNF (tumor necrosis factor)
- PYY (peptide YY)
- IL5 (interleukin 5)
- TRPV6 (transient receptor potential cation channel subfamily V member 6)
- NEUROG3 (neurogenin 3)
- ORAI1 (ORAI calcium release-activated calcium modulator 1)
- SSTR1 (somatostatin receptor 1)
- TMSB4X (thymosin beta 4 X-linked)

Gene list: mucosal mast cell
Two types of mast cells are now recognised, those from connective tissue and a distinct set of mucosal mast cells, the activities of the latter are T-cell dependent. (BRENDA Tissue and Enzyme Source Ontology, BTO_0003622)
